Organism: Xenopus tropicalis
Source: Alliance of Genome Resources disease annotations
Evidence codes: IEA electronic annotation

Associated genes (1):
- icoslg (inducible T cell costimulator ligand): implicated via orthology, IEA based on ICOSLG (Hsa)

Disease: immunodeficiency 119
A T cell, B cell, and NK cell deficiency that is characterized by the onset of recurrent upper and lower respiratory infections and warts in childhood and that has material basis in homozygous mutation in the ICOSLG gene on chromosome 21q22. Affected individuals are susceptible to chronic DNA-based viral infections, including HPV and HSV.
Identifier: DOID:0061085
Synonyms: IMD119
Parent terms: is a autosomal recessive disease; is a T cell, B cell, and NK cell deficiency
